Gene set: ruptured
Species: Homo sapiens
Database: Harmonizome dataset GeneRIF Biological Term Annotations
Set type: biological term
Association: gene-biological term associations from literature-supported statements describing functions of genes
Measurement: association by literature curation

Genes (15):
- TIMP1 (TIMP metallopeptidase inhibitor 1)
- LMAN1 (lectin, mannose binding 1)
- MMP9 (matrix metallopeptidase 9)
- MPO (myeloperoxidase)
- VEGFA (vascular endothelial growth factor A)
- NOS3 (nitric oxide synthase 3)
- PTGES (prostaglandin E synthase)
- TNF (tumor necrosis factor)
- KLF5 (KLF transcription factor 5)
- MBL2 (mannose binding lectin 2)
- TNC (tenascin C)
- CRP (C-reactive protein)
- PTGS2 (prostaglandin-endoperoxide synthase 2)
- IL6 (interleukin 6)
- CXCL8 (C-X-C motif chemokine ligand 8)
